Organism: Gallus gallus
Source: miEAA, miRBase Seed family mature

microRNAs (1):
- gga-miR-21-5p

microRNA set: AGCUUAU
